iModulon: 19 iModulon
Species: Methylotuvimicrobium buryatense 5GB1
Database: iModulonDB, dataset modulome
Category: Uncharacterized
Method: independent component analysis of an RNA expression compendium
Expression variance explained: 2.25%

Member genes:
- thyA (EQU24_RS00090): thymidylate synthase [Nucleotide transport and metabolism]
- EQU24_RS00095: hypothetical protein
- EQU24_RS00160: hypothetical protein
- tatA (EQU24_RS00455): twin-arginine translocase TatA/TatE family subunit [Intracellular trafficking, secretion, and vesicular transport]
- EQU24_RS00625
- EQU24_RS00645
- EQU24_RS01345: type II toxin-antitoxin system HipA family toxin [Function unknown]
- EQU24_RS01350: helix-turn-helix transcriptional regulator [Transcription]
- EQU24_RS01370
- EQU24_RS01375: hypothetical protein
- EQU24_RS01765: DUF504 domain-containing protein [RNA processing and modification]
- EQU24_RS01955: MotA/TolQ/ExbB proton channel family protein [Intracellular trafficking, secretion, and vesicular transport]
- EQU24_RS01965: energy transducer TonB [Cell wall/membrane/envelope biogenesis]
- EQU24_RS02200: hypothetical protein
- EQU24_RS02300: copper resistance protein NlpE [Cell wall/membrane/envelope biogenesis]
- EQU24_RS02585: hypothetical protein
- nth (EQU24_RS02590): endonuclease III [Replication, recombination and repair]
- rsxG (EQU24_RS02600): electron transport complex subunit RsxG [Intracellular trafficking, secretion, and vesicular transport]
- rsxD (EQU24_RS02605): electron transport complex subunit RsxD [Energy production and conversion]
- EQU24_RS02855: Do family serine endopeptidase [Cell wall/membrane/envelope biogenesis]
- EQU24_RS02860: outer membrane lipoprotein-sorting protein [Signal transduction mechanisms]
- EQU24_RS02865: hypothetical protein
- rpoE (EQU24_RS02870): RNA polymerase sigma factor RpoE [Transcription]
- EQU24_RS05440: tetratricopeptide repeat protein [Function unknown]
- EQU24_RS05445: redoxin domain-containing protein [Energy production and conversion]
- EQU24_RS05645
- EQU24_RS05785: ISAs1 family transposase [Replication, recombination and repair]
- EQU24_RS05945: MOSC domain-containing protein [Function unknown]
- EQU24_RS05950: hypothetical protein
- EQU24_RS06130: hypothetical protein
- EQU24_RS06495: DUF4124 domain-containing protein [Function unknown]
- EQU24_RS06565: hypothetical protein
- EQU24_RS06610: hypothetical protein [Function unknown]
- EQU24_RS07440: Bax inhibitor-1/YccA family protein [Function unknown]
- umuD (EQU24_RS08005): translesion error-prone DNA polymerase V autoproteolytic subunit [Transcription]
- EQU24_RS08010: DUF1566 domain-containing protein [Function unknown]
- EQU24_RS08015: ergothioneine biosynthesis protein EgtB [Cell motility]
- EQU24_RS08030: IS4 family transposase [Replication, recombination and repair]
- urtE (EQU24_RS08470): urea ABC transporter ATP-binding subunit UrtE [Amino acid transport and metabolism]
- EQU24_RS08475: acetamidase/formamidase family protein [Energy production and conversion]
- EQU24_RS08830: transposase [Replication, recombination and repair]
- EQU24_RS08835: ISAzo13 family transposase [Replication, recombination and repair]
- EQU24_RS08845: type II toxin-antitoxin system HicB family antitoxin [Function unknown]
- EQU24_RS08850: type II toxin-antitoxin system HicA family toxin [Cell motility]
- nirB (EQU24_RS08985): nitrite reductase large subunit [Energy production and conversion]
- EQU24_RS09105: penicillin acylase family protein [Energy production and conversion]
- EQU24_RS09295: glycine zipper family protein
- ltrA (EQU24_RS09300): group II intron reverse transcriptase/maturase [Replication, recombination and repair]
- rlmE (EQU24_RS09500): 23S rRNA (uridine(2552)-2'-O)-methyltransferase RlmE [Translation, ribosomal structure and biogenesis]
- EQU24_RS09560: hypothetical protein
- aspS (EQU24_RS09750): aspartate--tRNA ligase [Translation, ribosomal structure and biogenesis]
- nadA (EQU24_RS09755): quinolinate synthase NadA [Coenzyme transport and metabolism]
- nqrM (EQU24_RS09795): (Na+)-NQR maturation NqrM [Function unknown]
- EQU24_RS09830
- EQU24_RS10670: hypothetical protein [Replication, recombination and repair]
- EQU24_RS10675: transposase [Replication, recombination and repair]
- EQU24_RS10685: hypothetical protein
- EQU24_RS10690: AAA family ATPase [Post-translational modification, protein turnover, and chaperones]
- EQU24_RS10695: hypothetical protein
- EQU24_RS10755: AAA family ATPase [Signal transduction mechanisms]
- EQU24_RS10760: EAL domain-containing protein [Signal transduction mechanisms]
- EQU24_RS10770: IS5 family transposase [Replication, recombination and repair]
- EQU24_RS11005: SpoVR family protein [Function unknown]
- EQU24_RS11010: YeaH/YhbH family protein [Function unknown]
- EQU24_RS11015: PrkA family serine protein kinase [Signal transduction mechanisms]
- EQU24_RS11020: pirin family protein [Function unknown]
- EQU24_RS11440: membrane protein [Function unknown]
- htpX (EQU24_RS11455): protease HtpX [Post-translational modification, protein turnover, and chaperones]
- EQU24_RS11460: DUF2835 family protein [Function unknown]
- EQU24_RS11580: mechanosensitive ion channel [Cell wall/membrane/envelope biogenesis]
- EQU24_RS12090: hypothetical protein
- EQU24_RS12145: hypothetical protein
- EQU24_RS12500: SAM-dependent DNA methyltransferase [Defense mechanisms]
- EQU24_RS12520: hypothetical protein
- EQU24_RS12680: protein-disulfide reductase DsbD [Energy production and conversion]
- EQU24_RS12685: TlpA family protein disulfide reductase [Post-translational modification, protein turnover, and chaperones]
- EQU24_RS12805: IS4 family transposase [Replication, recombination and repair]
- EQU24_RS12835: prepilin-type N-terminal cleavage/methylation domain-containing protein [Cell motility]
- EQU24_RS12840: prepilin-type N-terminal cleavage/methylation domain-containing protein [Cell motility]
- EQU24_RS12855: hypothetical protein
- EQU24_RS12960: L,D-transpeptidase family protein [Cell wall/membrane/envelope biogenesis]
- EQU24_RS13375: DegQ family serine endoprotease [Cell wall/membrane/envelope biogenesis]
- bioA (EQU24_RS13380): adenosylmethionine--8-amino-7-oxononanoate transaminase [Coenzyme transport and metabolism]
- EQU24_RS13620: hypothetical protein
- EQU24_RS13625: isoprenylcysteine carboxylmethyltransferase family protein [Post-translational modification, protein turnover, and chaperones]
- EQU24_RS13840: response regulator transcription factor [Signal transduction mechanisms]
- EQU24_RS13875: alpha/beta hydrolase [Lipid transport and metabolism]
- EQU24_RS14065: WYL domain-containing protein [Transcription]
- EQU24_RS14070: DNA-3-methyladenine glycosylase I [Replication, recombination and repair]
- ctaD (EQU24_RS14125): cytochrome c oxidase subunit I [Energy production and conversion]
- coxB (EQU24_RS14130): cytochrome c oxidase subunit II [Energy production and conversion]
- ccmD (EQU24_RS14440): heme exporter protein CcmD [Intracellular trafficking, secretion, and vesicular transport]
- EQU24_RS14445: heme ABC transporter permease [Intracellular trafficking, secretion, and vesicular transport]
- EQU24_RS14515: glycosyltransferase family 2 protein [Function unknown]
- EQU24_RS14755: hemerythrin domain-containing protein [Function unknown]
- EQU24_RS15390: PEP-CTERM/exosortase system-associated acyltransferase [Function unknown]
- EQU24_RS15460: outer membrane lipoprotein-sorting protein [Cell wall/membrane/envelope biogenesis]
- EQU24_RS15540: SapC family protein [Function unknown]
- EQU24_RS15545: hypothetical protein
- EQU24_RS15650: DUF4168 domain-containing protein
- EQU24_RS15760: ABC transporter ATP-binding protein [Defense mechanisms]
- EQU24_RS16295: hypothetical protein
- nifH (EQU24_RS17065): nitrogenase iron protein [Inorganic ion transport and metabolism]
- EQU24_RS17315: hypothetical protein [Function unknown]
- EQU24_RS17665: IS4 family transposase [Replication, recombination and repair]
- EQU24_RS17860: hypothetical protein [Cell wall/membrane/envelope biogenesis]
- EQU24_RS18300: ribonuclease G [Translation, ribosomal structure and biogenesis]
- EQU24_RS18305: septum formation inhibitor Maf [Cell cycle control, cell division, chromosome partitioning]
- EQU24_RS18390: transposase [Replication, recombination and repair]
- EQU24_RS19140: carbonic anhydrase [Inorganic ion transport and metabolism]
- EQU24_RS19145: SDR family NAD(P)-dependent oxidoreductase [Lipid transport and metabolism]
- EQU24_RS19165: hypothetical protein
- EQU24_RS19200: ABC transporter permease [Inorganic ion transport and metabolism]
- EQU24_RS19260: cupin domain-containing protein [Function unknown]
- EQU24_RS19325: DUF411 domain-containing protein [Function unknown]
- EQU24_RS19330: YjbQ family protein [Function unknown]
- EQU24_RS19370: tetratricopeptide repeat protein [Function unknown]
- EQU24_RS19595: alpha/beta fold hydrolase [Lipid transport and metabolism]
- EQU24_RS19600: thiolase family protein [Lipid transport and metabolism]
- EQU24_RS19605: 3-hydroxyacyl-CoA dehydrogenase/enoyl-CoA hydratase family protein [Lipid transport and metabolism]
- EQU24_RS19610: acyl-CoA dehydrogenase [Lipid transport and metabolism]
- EQU24_RS19840: FtsX-like permease family protein [Defense mechanisms]
- amrB (EQU24_RS19850): AmmeMemoRadiSam system protein B [Function unknown]
- amrA (EQU24_RS19855): AmmeMemoRadiSam system protein A [Function unknown]
- EQU24_RS20375: ABC transporter ATP-binding protein [Secondary metabolites biosynthesis, transport, and catabolism]
- EQU24_RS20380: FtsX-like permease family protein [Secondary metabolites biosynthesis, transport, and catabolism]
- EQU24_RS20385: hypothetical protein [Function unknown]
- EQU24_RS21150: hypothetical protein [Function unknown]
- EQU24_RS21195: response regulator transcription factor [Transcription]
- EQU24_RS21200: Tim44 domain-containing protein [Function unknown]
- EQU24_RS21275: DUF1318 domain-containing protein [Function unknown]
- EQU24_RS21280: hypothetical protein
- EQU24_RS21300: hypothetical protein [Function unknown]
- EQU24_RS21305: response regulator [Transcription]
- EQU24_RS21380: DUF4160 domain-containing protein [Function unknown]
- EQU24_RS21385: DUF2442 domain-containing protein [Function unknown]
- EQU24_RS21390: ATP-binding protein [Transcription]
- EQU24_RS21395: bilirubin oxidase [Secondary metabolites biosynthesis, transport, and catabolism]
- EQU24_RS21400: dihydrofolate reductase [Coenzyme transport and metabolism]
- tkt (EQU24_RS21620): transketolase [Coenzyme transport and metabolism]
- EQU24_RS21945: MerR family transcriptional regulator [Transcription]
- EQU24_RS21950: sigma-70 family RNA polymerase sigma factor [Transcription]
- hflK (EQU24_RS21955): FtsH protease activity modulator HflK [Post-translational modification, protein turnover, and chaperones]
- hflC (EQU24_RS21960): protease modulator HflC [Post-translational modification, protein turnover, and chaperones]
- EQU24_RS21970: hypothetical protein
- EQU24_RS21975: TIGR01777 family protein [Function unknown]
- EQU24_RS22065: VWA domain-containing protein [Function unknown]
- EQU24_RS22070: VWA domain-containing protein [Function unknown]
- EQU24_RS22075: DUF4381 domain-containing protein [Function unknown]
- EQU24_RS22080: DUF58 domain-containing protein [Function unknown]
- EQU24_RS22085: MoxR family ATPase [Function unknown]
